Bannayan-Riley-Ruvalcaba syndrome
Homo sapiens, Enrichr library Rare Diseases GeneRIF ARCHS4 Predictions

Set type: genes associated with a disease
Resource: https://www.ncbi.nlm.nih.gov/gene/about-generif

Genes (200):
ABL1, ACACA, ACIN1, AKT1S1, ALYREF, AMBRA1, ANAPC2, ANKRD52, AP3D1, APH1A, ARHGAP35, ARHGEF11, ATXN2L, ATXN7L3, AXIN1, BAG6, BCL9L, BLTP2, BRD2, CAD, CARM1, CCAR2, CCDC85C, CDC42BPB, CENPB,
CHD4, CHERP, CIC, CLTC, CLUH, CNOT1, CREBBP, CSDE1, CYFIP1, DCAF15, DDB1, DDX17, DHX37, DIDO1, DLST, DNM2, DVL3, DYNC1H1, EEF2, EIF3B, EIF4G1, EP300, EP400, EPHB4, ERF,
EXOC7, FAM120A, FBXL14, FBXL19, FGFRL1, FLII, FLNA, GANAB, GATAD2A, GBF1, GCN1, GTF3C1, HCFC1, HDLBP, HIRA, HMGXB3, HNRNPL, HNRNPUL1, HTT, HUWE1, IGF2R, ILF3, INCENP, INPPL1, INTS1,
IRAK1, KDM2A, KDM3B, KDM5C, KHNYN, KHSRP, KMT2B, LARP1, LMNB1, LMNB2, MAML1, MARK2, MAZ, MCM3AP, MED13, MED13L, MPRIP, MTA1, MTCL2, MTOR, MYBBP1A, MYH9, NACC1, NCOR2, NDST1,
NELFB, NEURL4, NOP9, NOTCH2, NPLOC4, NSD1, NSD2, NUMA1, NUP205, OSBP, PANK3, PCNX3, PHRF1, PIEZO1, PIP5K1A, PKD1P1, PLCG1, PLEKHM2, PLXNB2, POLE, POLR2A, PRKDC, PRPF19, PRPF8, PRR12,
PRRC2A, PRRC2B, PTBP1, PTPA, PTPN23, RAB35, RAD23B, RAI1, RAPGEF1, RBM15B, RNF169, RNF40, RP11-958N24.1, SBF1, SCAF1, SCRIB, SEC16A, SENP3, SEPTIN9, SETD1A, SETD1B, SF3B3, SKI, SLC4A2, SMARCD1,
SMARCD2, SMCR8, SMG5, SNRNP200, SP1, SPINDOC, SRCAP, SREBF2, SRF, SRRM2, STRN4, SUPT6H, SYMPK, TAOK2, TASOR2, TATDN2, TBC1D9B, TCF20, TCF3, TMEM250, TMEM63B, TNRC18, TRAF7, TRAPPC10, TRIM28,
TRIO, TRIP12, TRRAP, U2AF2, UBA1, UBAP2L, UBE3C, UBR4, UBTF, UGGT1, ULK1, UPF1, USP19, USP24, USP32, WDR81, WNK1, XAB2, ZBTB12, ZC3H7B, ZDHHC5, ZNF592, ZNF710, ZNF865, ZSWIM8
